Organism: Bos taurus
Source: Gene Ontology annotations
Aspect: biological process
Evidence codes: IBA biological aspect of ancestor; IEA electronic annotation

Genes annotated directly (2):
- CAV3 (caveolin 3): involved in, IEA
- RANGRF (RAN guanine nucleotide release factor): involved in, IBA

GO term: regulation of membrane depolarization during cardiac muscle cell action potential
Any process that modulates the frequency, rate or extent of membrane depolarization during a cardiac muscle cell action potential.
Identifier: GO:1900825
Parent terms: is a regulation of membrane depolarization during action potential
Regulates: regulates membrane depolarization during cardiac muscle cell action potential
Child terms with annotated genes: negative regulation of membrane depolarization during cardiac muscle cell action potential (1)
